Organism: Homo sapiens
Source: Enrichr library CM4AI U2OS Protein Localization Assemblies
Set type: subunits of a protein complex or assembly
Resource: https://cm4ai.org/

Genes (112):
- EPG5 (ectopic P-granules 5 autophagy tethering factor)
- TONSL (tonsoku like, DNA repair protein)
- MLST8 (MTOR associated protein MLST8)
- LMBRD2 (LMBR1 domain containing 2)
- TPBG (trophoblast glycoprotein)
- ALG8 (ALG8 alpha-1,3-glucosyltransferase)
- TMEM98 (transmembrane protein 98)
- MAD2L2 (mitotic arrest deficient 2 like 2)
- PMEPA1 (prostate transmembrane protein, androgen induced 1)
- ELFN1 (extracellular leucine rich repeat and fibronectin type III domain containing 1)
- IPO7 (importin 7)
- ATRIP (ATR interacting protein)
- NBEAL1 (neurobeachin like 1)
- TMEM184A (transmembrane protein 184A)
- INIP (INTS3 and NABP interacting protein)
- PDS5B (PDS5 cohesin associated factor B)
- ZBED8 (zinc finger BED-type containing 8)
- SGPP1 (sphingosine-1-phosphate phosphatase 1)
- BTAF1 (B-TFIID TATA-box binding protein associated factor 1)
- RAD21 (RAD21 cohesin complex component)
- TNPO2 (transportin 2)
- VPS33A (VPS33A core subunit of CORVET and HOPS complexes)
- CD226 (CD226 molecule)
- XPO5 (exportin 5)
- ORC5 (origin recognition complex subunit 5)
- CCAR2 (cell cycle and apoptosis regulator 2)
- STAG2 (STAG2 cohesin complex component)
- TBC1D9B (TBC1 domain family member 9B)
- GPR180 (G protein-coupled receptor 180)
- DPY19L1 (dpy-19 like C-mannosyltransferase 1)
- EID1 (EP300 interacting inhibitor of differentiation 1)
- DNAAF5 (dynein axonemal assembly factor 5)
- ZMYM1 (zinc finger MYM-type containing 1)
- GBA2 (glucosylceramidase beta 2)
- PEX3 (peroxisomal biogenesis factor 3)
- MROH1 (maestro heat like repeat family member 1)
- TEX261 (testis expressed 261)
- TSPAN2 (tetraspanin 2)
- PTPRD (protein tyrosine phosphatase receptor type D)
- PRKDC (protein kinase, DNA-activated, catalytic subunit)
- TTI1 (TELO2 interacting protein 1)
- FANCD2 (FA complementation group D2)
- INTS12 (integrator complex subunit 12)
- PDS5A (PDS5 cohesin associated factor A)
- SYMPK (symplekin scaffold protein)
- PI4KA (phosphatidylinositol 4-kinase alpha)
- ERAP1 (endoplasmic reticulum aminopeptidase 1)
- NCAPG2 (non-SMC condensin II complex subunit G2)
- FANCA (FA complementation group A)
- FAXC (failed axon connections homolog, metaxin like GST domain containing)
- BRAT1 (BRCA1 associated ATM activator 1)
- AP5S1 (adaptor related protein complex 5 subunit sigma 1)
- NR2F1 (nuclear receptor subfamily 2 group F member 1)
- XPO4 (exportin 4)
- RDH10 (retinol dehydrogenase 10)
- COG6 (component of oligomeric golgi complex 6)
- MON2 (MON2 regulator of endosome-to-Golgi trafficking)
- USP13 (ubiquitin specific peptidase 13)
- NUP133 (nucleoporin 133)
- TTC12 (tetratricopeptide repeat domain 12)
- NCAPH2 (non-SMC condensin II complex subunit H2)
- EVI5L (ecotropic viral integration site 5 like)
- CCNY (cyclin Y)
- ECD (ecdysoneless cell cycle regulator)
- FZD10 (frizzled class receptor 10)
- IPO11 (importin 11)
- DOP1B (DOP1 leucine zipper like protein B)
- PPP4R1 (protein phosphatase 4 regulatory subunit 1)
- DCUN1D5 (defective in cullin neddylation 1 domain containing 5)
- AP5B1 (adaptor related protein complex 5 subunit beta 1)
- TXNRD1 (thioredoxin reductase 1)
- SLC6A4 (solute carrier family 6 member 4)
- TNPO1 (transportin 1)
- XPO6 (exportin 6)
- USP34 (ubiquitin specific peptidase 34)
- SPAST (spastin)
- SMC3 (structural maintenance of chromosomes 3)
- TFIP11 (tuftelin interacting protein 11)
- HACL2 (2-hydroxyacyl-CoA lyase 2)
- RB1 (RB transcriptional corepressor 1)
- RUFY2 (RUN and FYVE domain containing 2)
- EFNB2 (ephrin B2)
- NABP2 (nucleic acid binding protein 2)
- GEMIN8 (gem nuclear organelle associated protein 8)
- PPP2R5D (protein phosphatase 2 regulatory subunit B'delta)
- SMG1 (SMG1 nonsense mediated mRNA decay associated PI3K related kinase)
- IPO8 (importin 8)
- ARHGAP29 (Rho GTPase activating protein 29)
- XPOT (exportin for tRNA)
- COG3 (component of oligomeric golgi complex 3)
- NCAPD3 (non-SMC condensin II complex subunit D3)
- NUP85 (nucleoporin 85)
- NUP37 (nucleoporin 37)
- SATB2 (SATB homeobox 2)
- EIF2B2 (eukaryotic translation initiation factor 2B subunit beta)
- TEX2 (testis expressed 2)
- MEN1 (menin 1)
- SC5D (sterol-C5-desaturase)
- SLC39A6 (solute carrier family 39 member 6)
- HEATR3 (HEAT repeat containing 3)
- RANBP6 (RAN binding protein 6)
- SMG8 (SMG8 nonsense mediated mRNA decay factor)
- STK17B (serine/threonine kinase 17b)
- USP24 (ubiquitin specific peptidase 24)
- EEF1E1 (eukaryotic translation elongation factor 1 epsilon 1)
- DOCK1 (dedicator of cytokinesis 1)
- SMC1A (structural maintenance of chromosomes 1A)
- TBC1D22B (TBC1 domain family member 22B)
- EXOC6 (exocyst complex component 6)
- CD33 (CD33 molecule)
- NAA35 (N-alpha-acetyltransferase 35, NatC auxiliary subunit)
- RIMOC1 (RAB7A interacting MON1-CCZ1 complex subunit 1)

Gene list: NUCLEAR PORE COMPLEX AND NUCLEOCYTOPLASMIC TRANSPORT
